Compound: INDOLE-3-CARBINOL
Species: Homo sapiens
Database: DGIdb

Targets (8):
- IFNGR1 (interferon gamma receptor 1): NCI
- NFE2L2 (NFE2 like bZIP transcription factor 2): DTC
- GDF15 (growth differentiation factor 15): NCI
- PIK3CB (phosphatidylinositol-4,5-bisphosphate 3-kinase catalytic subunit beta): NCI
- PIK3CG (phosphatidylinositol-4,5-bisphosphate 3-kinase catalytic subunit gamma): NCI
- PIK3CA (phosphatidylinositol-4,5-bisphosphate 3-kinase catalytic subunit alpha): NCI
- EHMT2 (euchromatic histone lysine methyltransferase 2): DTC
- CDK2 (cyclin dependent kinase 2): NCI
